Set: plasma kallikrein-kinin cascade
Species: Homo sapiens
Database: Harmonizome dataset GO Biological Process Annotations 2015
Description: A series of reactions that takes place outside the cell occurring in response to tissue damage and initiated within blood plasma by the action of activated Factor XII (Hageman Factor) on prekallikrein to convert it to plasma kallikrein, and the subsequent reaction of plasma kallikrein with high molecular weight kininogen. The ultimate product of the plasma kallikrein-kinin cascade is bradykinin, an agent known to induce smooth muscle contraction, vasoconstriction, and increased vascular permeability. (Gene Ontology, GO_0002353)
Link: http://amigo.geneontology.org/amigo/term/GO:0002353
Set type: biological process

Genes (2):
F12, PRCP
